Gene set: Pseudohyperkalemia Cardiff
Species: Homo sapiens
Database: Enrichr library Rare Diseases AutoRIF ARCHS4 Predictions
Set type: genes associated with a disease
Resource: https://amp.pharm.mssm.edu/geneshot/

Genes (200):
ABCB10 AC073850.6 ADD1 ADGRF5 AHSP ALAD ALDH2 ANK1 ANKRD9 AOC3 APLNR AQP4 ARHGAP6 ARHGEF37 ATG9A BCL2L1 BCL2L2 BLVRB BMP2K BSDC1 BSG C11orf96 C1QTNF1 C1R C1S
C3orf36 C6orf89 CA1 CALCOCO1 CAT CCDC71L CD36 CD81 CFAP251 CFH CLIC2 COL6A5 CPEB4 CPED1 CPOX CR1L CREG1 CTC-756D1.1 CYBRD1 DAAM2 DEFA1 DEFA4 DHCR24 DMTN DNAJB2
E2F2 ECM2 EIF2AK1 EPAS1 EPB42 EPOR ERFE ERMAP ESPN FAXDC2 FECH FEM1A FHDC1 FKBP5 FLCN FMO2 FOXO3 FOXO4 GADD45A GAS2L1 GATA1 GFAP GFI1B GMPR GPIHBP1
GPR146 GSN GTPBP2 GYPA GYPB GYPC GYPE H1-0 HBA1 HBB HBBP1 HBD HBG1 HBG2 HBM HBQ1 HECTD4 HEMGN HK1 HMBS HSD11B1 HSPA12B HTRA3 IFIT1B IGFBP7
IL6ST KANK2 KAT2B KCNH2 KEL KLF1 KLF13 KLF3 KLF9 LEPR LIMS2 LPIN2 LRRC32 LRRC8A MAOB MICAL2 MIMS2 MPP1 MSI1 MTHFR NATD1 NCOA4 NDRG2 NEURL1B NFE2
NFIC NUCB1 NUDT4 NUDT4B NUDT4P2 OR2W3 OSBP2 PAQR9 PICALM PIGQ PIM1 PKLR PNPLA2 PRKAR2B PTGDS PTPRB RAB3IL1 RAB5B RAMP3 RANBP10 RAP1GAP RBM38 RFESD RGCC RHCE
RHOB RILP RIPOR3 RNF10 RNF123 SCARB1 SEMA3G SGMS1 SLC25A37 SLC40A1 SLC4A1 SLC6A8 SLC6A9 SLCO2A1 SLFN14 SMIM1 SORBS1 SPTA1 SPTB STK11 STOM TAB3 TAL1 TANGO2 TESC
TFRC TLCD4 TLN1 TMBIM1 TMCC2 TMEM63B TMT1A TNS1 TNS2 TNXB TRAK2 TRIM10 TRIM58 TSPO2 UBAC1 UROD WBP2 WDR81 WDTC1 WNK1 XK XPO7 YPEL4 ZCCHC24 ZFAND5
